Relations of Homo sapiens BRDT in MSigDB transcription factor motif sets, through Pathway Commons

BRDT has its expression controlled by MAF; MAX; MAZ; MYC.